hard palate morphogenesis
Canis lupus familiaris, Gene Ontology annotations

The developmental process by which a hard palate is generated and organized.

Identifier: GO:1905748
Synonyms: palatum durum morphogenesis
Parent terms: is a anatomical structure morphogenesis
Aspect: biological process
Evidence codes: IEA electronic annotation

Genes annotated directly (2):
- TIFAB (TIFA inhibitor): involved in, IEA
- NEUROG1 (neurogenin 1): involved in, IEA
